Organism: Rattus norvegicus
Source: Rat Genome Database disease ontology annotations
Evidence codes: ISO sequence orthology

Genes annotated directly (1):
- Spata16 (spermatogenesis associated 16): ISO from OMIM; ISO from ClinVar PMID:25741868

Disease: spermatogenic failure 6
A male infertility characterized by autosomal recessive inheritance of globozoospermia that has material basis in mutation in the SPATA16 gene on chromosome 3q26.
Identifier: DOID:0070167
Synonyms: SPGF6
Parent terms: is a autosomal recessive disease; is a male infertility due to globozoospermia
